Organism: Rattus norvegicus
Source: Rat Genome Database disease ontology annotations
Evidence codes: ISO sequence orthology

Genes annotated directly (1):
- Rnu4-2 (RNA, U4 small nuclear 2): ISO from OMIM; ISO from ClinVar PMID:25741868

Disease: ReNU syndrome
An autosomal dominant intellectual developmental disorder characterized by hypotonia, global developmental delay, severely impaired intellectual development with poor or absent speech, delayed walking or inability to walk, feeding difficulties with poor overall growth, seizures (in most), dysmorphic facial features, and brain anomalies, including ventriculomegaly, thin corpus callosum, and progressive white matter loss that has material basis in heterozygous mutation in the RNU4-2 gene on chromosome 12q24.
Identifier: DOID:0061190
Synonyms: NEDHAFA; NEURODEVELOPMENTAL DISORDER WITH HYPOTONIA, BRAIN ANOMALIES, DISTINCTIVE FACIES, AND ABSENT LANGUAGE; neurodevelopmental disorder with hypotonia, brain anomalies, distinctive facies, and absent language (NEDHAFA); RENU; RNU4-2-ASSOCIATED NEURODEVELOPMENTAL DISORDER
Parent terms: is a autosomal dominant intellectual developmental disorder; is a Facies; is a Language Development Disorders; is a Muscle Hypotonia
